# PMC4728380-ncomms10153-s11.xlsx-M5075-SCHLOSSER MYC TARGETS REPRESSED BY SERUM MYC

Organism: Homo sapiens
Source: Enrichr library Rummagene transcription factors
Set type: gene sets mined from supplementary tables of open-access papers
Resource: https://rummagene.com/

Genes (168):
PTGES3, CTAGE1, DNAJC2, PSMG1, ISCA1, FBXO9, RNF114, ALG8, IPO5, MIA2, CTAGE6, USP10, EMC2, DIMT1, ADSS2, XPOT, CYP2A7, NR2F2, NUP153, POLE3, SSBP1, CTAGE9, CTAGE4, PGAM1, NOAZFP,
TMX1, TFAP4, SMARCC1, HIRA, CCT5, YARS1, APP, CYP2A6, ZC3H15, TGDS, EIF3A, SLC25A17, BUB3, PFDN4, NAE1, MAD2L1, EXOSC8, DEAF1, CYCS, COX11, FH, ZZZ3, FBXO21, NUFIP1, PDIA6,
DDX10, MNT, TFAM, NUP58, ACP1, TCERG1, HNRNPA1L2, SERBP1, TOMM20, NGDN, RABGGTB, SLC3A2, TRIAP1, DHX9, KDSR, MTHFD2, HSPE1, CBX3, HDAC2, ALX1, CYP2A13, CHERP, TXN, IDH3A, CEBPB,
ANP32B, LYPLA1, ZC3H14, ZBTB11, U2AF1, CCT2, NUP93, PGAM4, HNRNPA1L3, UBE2K, EIF4E, ATP5F1C, DCTD, API5, PRPS1, CTAGE8, UBE2N, MACIR, BLMH, PSMD14, DDX1, HPRT1, HNRNPA1, BTF3, YBX3,
SSB, HK2, MACROH2A1, AASDHPPT, DDX19A, RMND5A, NDUFB6, TPTEP2-CSNK1E, SEC13, SLC16A1, SRSF8, PRMT3, CSNK1E, G3BP2, UBE2G1, ATP13A3, CTAGE15, EEF1E1, NOLC1, FASTKD2, RANBP1, ZMPSTE24, ETF1, UBE2NL, IARS2,
DCUN1D4, GLOD4, ACTL6A, KPNA2, EIF4A3, OAT, DARS1, LDHB, SLC39A6, HSPD1, EPRS1, PMPCB, NUP98, ACVR1B, PNO1, NUP210, FAM120A, COPS2, PUM3, GNL2, RAN, ITPA, EIF2S1, MRPL3, OTUD4,
TIAL1, TARS1, YY1, PWP1, AFG3L2, TOMM70, ATXN10, SNRPF, AUH, IARS1, WRN, SERP1, UBA2, EI24, CNBP, CCT8, NOP16, SRSF1

Study: PMC4728380
